GO term: phosphothreonine residue binding
Species: Saccharomyces cerevisiae S288C
Database: Gene Ontology annotations
Description: Binding to a phosphorylated threonine residue within a protein.
Identifier: GO:0050816
Parent terms: is a protein phosphorylated amino acid binding
Aspect: molecular function
Evidence codes: IDA direct assay

Genes annotated directly (1):
- CKS1 (cyclin-dependent protein kinase regulatory subunit CKS1): enables, IDA (has input SWE1) PMID:24186063; IDA (has input CDC6) PMID:24186063; IDA (has input SIC1) PMID:24186063
